Organism: Schizosaccharomyces pombe
Source: Gene Ontology annotations
Aspect: biological process
Evidence codes: IMP mutant phenotype

Genes annotated directly (2):
- les1 (nuclear bridge Ish domain protein Les1): involved in, IMP (happens during mitotic anaphase B) PMID:32848252
- imp1 (importin alpha family nuclear import signal receptor adaptor Imp1): involved in, IMP (happens during mitotic anaphase B) PMID:32848252

GO term: regulation of mitotic nuclear envelope disassembly
Any process that modulates the frequency, rate or extent of mitotic nuclear envelope disassembly.
Identifier: GO:1905557
Synonyms: regulation of mitotic nuclear envelope breakdown; regulation of mitotic nuclear envelope catabolism; regulation of mitotic nuclear envelope degradation
Parent terms: is a regulation of membrane disassembly; is a regulation of cell cycle process
Regulates: regulates mitotic nuclear membrane disassembly
